posterior hypothalamic nucleus
Homo sapiens, Harmonizome dataset Allen Brain Atlas Prenatal Human Brain Tissue Gene Expression Profiles

A nucleus of nerve cells in the posterior hypothalamic region, above the lateral and medial nuclei of the mammillary body; it has major brain stem connections via periventricular fibers and the dorsal longitudinal fasciculus. (BRENDA Tissue and Enzyme Source Ontology, BTO_0002461)

Set type: tissue
Association: gene-tissue associations by differential expression of gene across tissues
Measurement: gene expression by microarray

High expression (852):
PMCHL2, PMCH, HDC, GARRE1, NPW, ADH1A, EBF3, CAPN5, FOXA1, HCRT, PLA2G2A, RHOXF1, NUTM2F, ADH1C, LIN52, TAC1, WNT8B, NDUFC1, IRX6, TMEM130, PEG10, PITX2, APMAP, MAOB, PRDM13,
TMEM259, GNA12, PRKACG, ARHGAP24, BARHL2, TRPV1, IGSF1, GYG2, TMEM207, EBF2, GKN2, MATN4, LINC00479, MINAR2, DLK1, PLEKHB1, LOXHD1, OTP, PCSK1, SCAMP4, MORN4, STAT5A, NEB, SIM2, ERAS,
FOXD2, DIRAS3, CITED1, MAGED1, NTN1, OAZ1, TH, SCGB2A1, FNDC8, C12orf76, AGK, EMC7, ADAMTS2, GAPT, ODAD4, S100A14, IL18RAP, ADGRA1, IFT54, TFPT, SPAG6, CALCR, AGPAT3, TSPYL2, SGSH,
MMGT1, ARL8B, GLIPR1L2, NOP56, SMIM12, GPR83, SRD5A2, FANK1, TTC7B, TENT5A, EID1, KRT9, GRK6, AGMO, SPECC1L, DHRS11, EPHA2, TLE6, TCEAL6, SPATA33, HPCAL1, SLC18A2, BARHL1, BAIAP3, FAM81B,
TRIM66, MALL, YWHAH, EFR3B, ERICH3, GAL, CFAP77, PPDPFL, ACAD9, TSGA10IP, NGB, GABRE, SOD1, ATP6V0A4, ATG9A, CDS2, NTSR2, PARK7, SELENOF, SLC43A2, PAAF1, YWHAQ, MOBP, TECTA, XKR6,
CDH23, SLC25A25, APOO, LHX1, OR2L3, FHAD1, SGMS2, GNAT2, CERT1, DDX54, MPC1, THEM4, CFAP52, IRX5, CFAP45, PRR18, CFAP107, ZFP42, TOM1L2, PXK, CUEDC1, UBAP1L, C10orf105, TSLIG3C, TSPYL4,
GLG1, CSMD3, TPO, TBC1D9B, CACNA2D1, PAGE5, GRIN3B, PARP3, B3GNT1, FAM86C2P, PNLDC1, EGFL6, CFAP276, SCN3B, TRO, AIG1, NUDC, TMEM17, PTPN18, PODNL1, HMX2, TPST1, PREPL, NPTX2, TDH,
GRM6, CITED4, IGSF5, CERS1, CPLANE2, UBE2N, CCDC39, TSPAN8, PDYN, SLC22A17, CAPSL, SDR42E1, RSPH1, EPB41L1, DZIP3, CHID1, TMCC1, TSPAN3, TSPAN33, ALDH5A1, C1QL1, CD6, CFAP221, PNMA3, ATP8A1,
HLA-DOA, NME9, KIF19, LIMK1, TMEM233, C1orf87, NPVF, OC90, ALDH4A1, PNKD, SLC22A4, DRD5, LRRC8A, TMEM42, KIF5A, MAFG, ADCYAP1, SIX6, TWIST2, SFTPD, SUPT7L, CATSPERT, PLD3, CXCR2, RIBC1,
IQUB, ELMO3, CFAP144, SGSM2, ABCF3, EFCAB12, UNC80, CPT1C, SRP14, ZNF295-AS1, FAM223A, SCX, LEF1, PAGE2B, SF3B4, SPATA42, CFAP126, CFAP73, SFTA3, MROH3P, ATCAY, CIB4, PIGX, CDHR2, NCMAP,
COX20, GNAS, SCCPDH, PTS, TMEM190, MLEC, APOD, ABHD14A, NDRG2, STEAP3, MOB3A, CIMIP2B, CALY, LOC100131532, CD27, CFAP47, TTLL13, KCNJ14, LINC00954, ODAD3, SND1, GABRA3, YWHAB, DDIT3, NDUFC2,
OLFM3, CHST6, CYP2A6, CEACAM4, KRT24, IMPACT, SCFD1, CFAP161, UGGT1, DDC, KCTD17, RITA1, ALDOC, MEP1A, CIMAP1B, SCG2, RTL8C, FKBP9, LDHD, TAFA4, RTL1, CRISP1, POFUT2, IFITM10, TCEAL3,
ATXN3, BMP8A, SPATS1, SHISA4, CHGB, FKBP2, HSD17B6, ODF2, BLCAP, SEC11C, GLUD1, CGA, CARINH, BEX4, LRRC10, SEPTIN9, GRK1, TM4SF4, UBFD1, VAC14, CDH22, SEPTIN8, DYNLT5, PSMB4, NDN,
MAGEL2, LRRC18, SYT12, IQCE, TMED8, ECEL1, SLC46A2, UCMA, TMX4, MROH8, IQSEC3, ASH1L-AS1, SLC9A9, USP51, ARMC3, FAM89A, SUSD2, GABARAPL2, LYPD1, ZMYND12, RAB2A, PJA1, SGSM1, AIPL1, SYT17,
SALL2, PDE6H, LINC00305, FAM74A1, CFAP90, TRMT112, AHI1, CCDC74B, TEX38, SCPEP1, RSPO1, OR2D2, SLPI, FBXO7, LOC100294033, MORN5, UBTD1, RIPOR3, CNTN2, CBLN1, LYRM9, OR4X2, SSH2, PTPRF, SNU13,
ABTB3, RSPH4A, HOATZ, C22orf23, ALOX5, PSMF1, HSPD1, CLRN1, SPINK6, PDXK, AGT, JHY, PRSS30P, CCDC74A, FOLR1, KCNQ2, C22orf42, PPP4R1L, PAGE2, SFXN5, FSTL5, CCDC146, SLC43A1, PIGT, NOVA1,
MAP6, TM9SF4, MRFAP1, CA13, SRPRA, SMIM24, WDR38, PAM, CCDC170, KLRC4, SPOCK2, SPAG17, PTH, DENND2B, CLRN3, CCDC80, PCBD1, C16orf82, CNP, TAOK3, RD3, ZNF474, NT5C2, SAXO4, SPEF1,
GPR17, INSC, MGAT3, SURF4, PNMA5, RRAD, ZNF252P-AS1, TMEM114, SNHG14, ATP13A4, NWD1, ERMN, TFF3, PTPMT1, LRRC46, LHFPL3, TELO2, MYOT, CFAP74, BABAM2, FAM167A, RETSAT, SYCE1L, PARVG, CD5,
CFAP299, CALB2, TMEM100, AQP11, TNMD, DNAJC8, RTP1, C7orf57, CGNL1, COX8A, ISL1, ARHGEF4, DENND2A, BORCS7, TSNAXIP1, OR6N2, ALDH2, ANKRD54, GPR50-AS1, KASH5, PARM1, CST3, RPTOR, RGS13, F5,
GLUD2, PCSK1N, PSMD4, COX7C, LINC01120, UBE2D4, TCEAL5, NLRP11, FZD5, AOC2, SLCO4A1, PMFBP1, CXorf58, LRP2BP, CCDC81, QPCT, RADX, ABHD1, ARL3, SFRP5, ABCC6, H1-9P, TBC1D13, CCNDBP1, CAMTA1,
TM7SF2, ATP6AP1, ATP1B3, DNAAF1, FAM133A, CGN, POM121B, RFPL4A, PTPRE, DMRTC1, DMBX1, EML2, FAM156A, NALF1, UBC, POLR1G, FAM47E, PI16, PON3, FIS1, TFAP2B, BAMBI, MLPH, DHRS2, KLHDC8B,
ABAT, PROC, PLTP, ALK, APLP2, PLSCR4, DNAAF6, HNF1B, POLR2L, MAP2K4, CIMAP3, BCO2, TSHZ2, NPHP1, STAR, AGFG2, PDPR, MAP2K1, GCH1, TNFSF11, ACY3, ABLIM2, LOC100128239, POU2AF1, ZDHHC4,
ATP5PD, SYNE4, TRAF3IP2, SHFL, SUGT1P4-STRA6LP-CCDC180, LOC441528, GRAMD2B, GBA3, KCNIP1, TMEM63C, MIR7-3HG, SLC2A11, FAM74A4, LOC400750, SULF2, TSPAN4, EFHB, CFAP53, AMPH, DDIT4L, RASL12, BEX5, TOGARAM2, PPP1R42, RSPO2,
DMKN, SIDT1, MANBAL, UBD, ROPN1L, ZNF25, TERF2IP, SPMIP6, ARHGAP22, CCDC196, DACH1, NFE2L1, PNPLA6, UPP2, NISCH, SNX3, GPC3, PDGFB, LMO7DN, CD1C, SPAG16, C1orf52, MRPL20, BAIAP2L2, C4A,
FAIM2, SMIM10L2A, NOMO1, BAG1, NDUFB8, CLIP2, UGT3A2, MRPL28, ERLN, TLE2, DRC1, PDIA3, RNLS, VDR, SP5, DDX1, DRC11, LINC00886, CCDC92, PTGDR, SPHAR, TSPAN7, MRPS26, NDUFA13, CILP,
SCAMP3, IQCK, TRPV2, DAW1, DNAH12, KHSRP, LINC01346, CFAP70, RFPL3, KRT18, MLLT1, ACTL7A, ENGASE, C17orf67, CCDC190, IQCF2, AP3S2, ARHGAP36, GRIK1, PRMT2IP, CIBAR2, MEA1, MAGED2, SYTL5, RCAN3,
CAPS, MAP3K19, SAMD12, MED12L, NEBL-AS1, PGAP4, HTR2C, CGREF1, ATP5F1E, SLIRP, MFN2, SAXO2, S100B, FAM3A, TOMM34, POMZP3, OXTR, SV2A, FGF1, CASR, RNASEL, SLC35F3, CYP46A1, DKK3, RET,
WIPI2, ACAP1, DYNLRB2, LOC148413, NR1I2, PLSCR5, ABCG5, JDP2, THNSL2, CENPVL1, DDRGK1, ANKRD55, RAB26, ATP1B2, PAIP2B, FBXO9, SLC39A12, UBXN10, ATP6V0A1, CRYGC, SDSL, ZNF490, WDR45B, SLC6A1, WDR93,
ATP5MK, KCNK13, ARVCF, CLTB, TNP1, CFAP210, CDH7, VKORC1L1, SNCG, HACD3, SLIT2, ZMYND10, FAM216A, CYB5D2, CFC1, VWC2L, OTX1, SKAP1, LRRC75A, SLITRK2, LINC01128, CCDC191, ITGBL1, FAM216B, SHISAL2A,
GALNT11, AGMAT, ARLN, SDCBP2, LINC-PINT, TMEM9B, CADM1, SPDYE3, LGALS13, CD81, ADIRF, EMC1, AR, NCKAP5L, ASH2L, NDUFS6, TNS3, BSG, STMN3, PTGER3, RHBDD2, MCHR1, SRPX, DOCK10, CRELD1,
KRTAP5-5, IRX3, TTPAL, GLDC, LOC100131170, WIPF2, DNASE2B, BTC, GNPTG, MMP28, STMND1, LOXL1, MYH7, ASPHD1, SDF4, VEGFD, NDUFA1, MMD2, ABCA9, ZNHIT1, SPATS2L, ARHGAP26, TAGAP, BBS1, CNTNAP5,
NR6A1, GSG1L, TCN2, UBAP1, MXD1, C11orf97, LRRC71, MYO7B, RANBP3L, ANO2, DRC7, TMEM145, ZC3H12A, SLC16A4, WDR72, RFTN1, CFAP206, GNAT1, OR2T8, HSPB8, THRSP, MRAP, PLCD4, PABPC1L2B, STOML3,
SFRP4, TMEM208, TBC1D24, LINC00921, VEGFB, FBXW4, ITM2C, METTL26, EFHD2, SOX10, FAM3B, MSTN, SLC7A10, LRRC34, DEFA5, SERGEF, ZFHX4-AS1, CA4, IL5RA, GLYATL1, HYDIN, DHRS7B, PLXNB1, KLB, CFAP119,
HOXA11, KRTDAP, CD8B, GPRASP2, AMPD3, NUP210, TPD52L1, INSYN1, AWAT2, MAGEF1, CPNE2, TUBG1, TUBB2A, PDRG1, ASL, MLYCD, DHRS13, EHF, CIT, LMOD3, P2RX6, SYNDIG1L, ZNF735, VWC2, CEP170P1,
CYP2C18, ENPP6

Low expression (729):
FOXG1, KLF16, ZNF813, CD3G, TNFRSF10A, SLAMF9, ZCCHC4, UGT2B17, SLC22A7, FPR2, IL17F, KLK6, ZNF727, SYT8, RPL22, ZNF761, FKBP6, PTPN2, UCA1, RCVRN, SEMA7A, GZMH, SLC19A2, FAM25C, MYO1A,
ZNF440, ACRBP, C9orf57, RPL7, ZNF99, MYL2, MYMK, ZNF56P, CASQ2, SERTAD2, ACVR1B, ZNF154, OPTC, EYS, OR1I1, SRRM5, BMS1P2, ZNF43, FBXO47, LCE1F, ADRA1A, FRG2C, CYP2B6, UTF1, INSYN2B,
OTUD7A, RPL26L1, LOC100132644, ZNF611, NECTIN4, EME2, ZNF626, HSD17B3, EEF1A1P32, CLEC4E, RBP7, HSPG2, RNASE7, OR4P4, CD300LB, TRIM42, HOXA-AS2, ZNF223, DGKQ, DEFB114, LINC00938, PIP5K1P1, ZNF107, LCN8, RPS23,
MAGEA1, OASL, C6, ZNF733P, LOC100131479, KRTAP4-5, MSH5, PPBP, OR4C11, H2AC6, ZNF208, ZNF283, DYRK1B, ZNF274, ATP12A, SACK1A, NCR1, NANOGP1, RPL13AP17, FER1L6-AS2, ACTRT1, OR52R1, ZNF578, NAP1L1, ZNF320,
CASZ1, PCDHGA7, POTED, COL28A1, COBL, KDELR3, KRTAP5-8, ZNF431, KRTAP19-2, KCNK7, MSL2, ZNF479, OR6C76, ZNF728, APOBR, ZNF141, RPS9, ZNF138, DBF4B, LOC100131943, ZNF737, RPL27, GATA2, TSSK1B, DEFB115,
ZNF625, TNNI1, TMEM71, PRSS36, ZSCAN21, ALX4, ZNF468, ARSJ, OR9Q1, C1QTNF7, KIR2DS4, PIK3C2B, KIR2DL4, MAPK8IP3, ZNF670, TNRC18, WDFY2, TLR9, SRF, PKDCC, GTPBP2, KRTAP19-7, SLC22A14, AMBP, FBXL3,
ZNF736, OR4D6, NAB2, CLCA1, TMEM40, CSH1, GPX5, CAMP, H4C1, SLC17A9, ZNF260, RAD23B, SELP, HMGB3P30, ENTPD5, LINC00852, KRT76, CNDP1, GPT, NXT1, IMPG2, EGF, LCE2C, PRSS53, PTPN7,
ZNF565, ZNF92, HPSE2, WFDC11, PIK3C2G, PIK3R6, KRTAP4-3, ZNF595, KRTAP21-1, RABGAP1, ZNF550, BTNL2, MPP4, ITIH2, ACKR4, GSTA2, P2RY8, CCDC42, LOC100132249, NUP210L, RPL23AP32, CCR9, LOC256374, H4C14, PODN,
RS1, NGF, ATP5PB, SIRPD, MARVELD3, ZNF442, KRTAP8-1, ZNF708, OVOL3, KRT71, FAAP24, DLEU7, AMOTL1, FCN3, PSMB11, ESM1, AXDND1, LOC284912, LRRC19, MAF, H3C4, ATP8B1, CNPY1, ZNF83, FOXE1,
NANOGNB, C20orf181, ZNF680, OR1L3, SLAMF8, DYNAP, DLL4, RPL24, KCNT1, KLK12, HSPA6, SPINK4, JRKL, INTS13, GPHB5, DKFZP434A062, CDH24, ACER2, C1orf226, REG1B, CYP3A5, OR10G7, DMRT1, NFIC, C4orf46,
LILRA6, ARPC3P3, GALNT5, LOC730110, PVALB, ZNF137P, MYRF-AS1, PRPF18, SLAMF7, OR10A4, LOC440084, ZNF117, HMHB1, ZNF714, POFUT1, CHRM1, MR1, ZNF302, NUMB, C10orf62, TEX46, SUMO4, OMP, LRTM3, CLDN2,
TTLL10, FGFR4, HNF1A, C4orf50, CCDC141, HCN2, MYBPH, TNFSF13, OR5D14, ZNF730, GPRC5A, GNLY, LCN6, KERA, FAM178B, HECTD3, NACA, H4C9, MIR663AHG, SIT1, INSL4, GSTA1, HELB, KRTAP20-2, CFHR5,
TAS2R45, AQP10, LOC100130987, TMPRSS15, ZNF695, NFIL3, TSPAN10, PABPC1P2, LINC01551, NFRKB, RPL13AP20, RAD50, TPSD1, NCF1C, KRT35, CLSPN, MMP1, IL27, PAPOLG, CRYGN, IL12B, PRICKLE3, DEFB103B, TLX3, MIR1-1HG,
CFAP57, ZBTB34, GLTPD2, OSMR, AP5M1, PRDM6, ESPN, RPL23A, ZNF600, LTA, ZNF844, SCYL2, H3C7, ZNF33A, C20orf144, IBA57, H2BC14, RBP2, RPL31, ZNF433, LCE1A, EEF1A1, NACA4P, EIF4BP3, IGHG2,
ACP4, FAS, BMF, CNNM1, SPHK2, SPATA31D3, ZNF675, FHIP2B, BPNT1, LINC02145, H2AC16, HAUS3, CBLC, S100A7, ZBTB12, CAV3, GJB3, IPO5, LOC392352, SRC, CCL28, LMOD2, SLC22A31, OR1D4, OVOL1,
ADAM7, ZNF155, GHRLOS, ZNF530, ZBTB20-AS1, OR11H1, FLJ23867, FGF22, ZNF85, LOC100272216, GPAM, TCP11L2, NRG4, GDPD4, HOXD9, HORMAD2, ZFP3, PRR15L, STARD5, ZNF845, CDK15, SLC26A9, HOXB3, MFSD2B, KRTAP5-6,
PGF, KRTAP1-3, ZNF823, A1BG, TFAMP1, LRIG2, HIGD1C, ZNF443, RAB38, PHC3, ZNF700, PIK3R5, LOC442517, OR51G1, GIPR, SLC39A2, GUCA2A, ZNF429, PXYLP1, NUTM2E, TNNT2, TNFSF13B, ZNF816, JMJD1C, GUCA2B,
ZNF84, RPL3L, TTTY14, DMC1, KRTAP4-2, CNKSR2, KRTAP13-1, WASH7P, ITGA2B, LPGAT1, ZNF788P, PGLYRP2, H4C8, GLB1L2, CPNE6, HOXB4, KRTAP5-3, TBC1D17, TMEM154, ERICH1, COMMD6, PPBPP1, LY6D, MSI1, MMP13,
ZFP41, PRB3, EPOR, IGF2BP3, CEMP1, FRA10AC1, HAND1, PLA2G6, HOXB7, CEP135, NCF4, OPRD1, MCAT, CYB5R4, RPS16, FOXC2, CGB5, NTN3, OGFR, STEAP4, RP1L1, RPL17, ZNF749, CELA1, SFN,
ACSM6, NRAP, ANGPTL5, PIK3CG, XPO4, WAS, NFKBID, NDOR1, R3HDML, CPSF2, SAA2, MYNN, ZNF430, SCT, CASP16P, SIRPB1, SS18L2, TXNL1, CSN1S1, REN, PDX1, ESX1, HOXC6, ERI2, CLDN6,
G2E3, PRF1, LOC729222, APC, KMT5B, MS4A2, RPLP2, ITGB1BP2, SLC22A20P, LOC619427, TREML2, SPPL2C, CETN1, LEF1-AS1, CDR1, TEDC2, NKAPD1, SNX20, FRMD4A, SLAIN2, H2BC8, OR4A47, ITIH6, H3C10, ZNF678,
HUS1B, FSAF1, NCR2, ZNF181, H2BC3, ALDH3B2, CXCL8, TRAF4, KRTAP12-1, UBL4A, SBF1P1, OR2T27, EIF1AX, H2BC15, SLC7A5P2, NAT16, ASTE1, MAB21L2, MUC17, CCNB1IP1, LCE2D, RPL9, MCUB, KIFC2, PLA2G4D,
PITX1, SERPINB10, WBP1L, ZNF28, LRRC3C, AGAP2, SEH1L, G6PC2, H2BC5, PLEKHG6, ZC3H11D, ST14, C19orf67, LUZP4, RASSF2, PTCRA, MS4A1, RPL13A, ARHGEF2, ZRANB1, NFKB2, MIXL1, ACTRT2, FMO1, ATF5,
IDI2, RPL14, C17orf107, TPSG1, SIGLEC9, CD209, SSR3, IZUMO1, KLK9, CAPN11, MROH6, FAM174C, TBKBP1, ZNF239, LOC393078, GPR20, SPATA12, FGD2, CD7, LOC442113, KRTAP6-1, H2AC13, PHF20, LOC440173, PPP6C,
LINC02908, LINC00917, DIRC1, RPL36A, ZNF701, GALNT4, CCL14, ZNF383, THBS1, PTRHD1, KRTAP4-1, BLOC1S4, AADACL3, CLDN8, TNFRSF10B, TNF, KRTAP5-10, C3orf22, ERVW-1, TRIM15, PICSAR, CAPN8, GHRHR, ALOX15, PHOX2A,
C2orf42, PRRG2, GSDMB, ESRRA, KRTAP10-6, FCAR, NPBWR1, TBX10, OR52K2, RPS15A, SBK2, XRCC6P5, PLA2R1, PDZRN3, KDM2A, CCL5, ANKRD28, COL23A1, CALCA, EOLA1-DT, CIBAR1P2, ZNF486, CD300E, OR51S1, SECISBP2L,
PRP4K, LENG8, H2BC9, HTR3A, WNT3A, NRF1, CCDC61, KLHL10, SLCO1B1, SLC31A2, CRX, PPIAP26, LRG1, ZNF528, CBX3, FASTKD1, CBARP, HYAL1, HPX, GJA3, KIAA0087, GRHL3, IL17RE, ADGRG3, TRPM5,
MUC5AC, FCRL5, ZNF492, DAZAP1, DCP2, ZNF628, TEKT4, DRAXIN, TMPRSS4, FBXO40, SLC17A4, PRSS58, WDR45, ZNF660, BIN3-IT1, ZNF45, OR4M1, OR2A2, OTOF, KLF1, LOC100130093, PAX3, VPS37A, ZNF799, IL1RAPL2,
TEX35, PRAMEF1, GPR119, MBOAT4, DCUN1D3, ZNF75A, ZNF280D, FLJ21408, RNU12-2P, ZNF202, LOC100132319, H4C4, TDRD3, IL38, GART, MAGEA5P, RNF151, PRINS, PKN2, KRTAP3-2, C7orf25, KRTAP13-4, KRTAP12-2, CSH2, ZNF836,
CCR3, MGC15885, CDH5, OR2A4
